CDH1 (Homo sapiens): relations recorded in curated interaction databases

CDH1 interacts with AAK1 (BioGRID) [PMID 25468996]; ABCF3 (BioGRID) [PMID 25468996]; ABI1 (BioGRID) [PMID 25468996]; ABLIM1 (BioGRID) [PMID 25468996]; ABLIM3 (BioGRID) [PMID 25468996]; ACADVL (IntAct/BioGRID/HPRD) [PMID 16212417]; ACBD3 (BioGRID) [PMID 25468996]; ACTB (HPRD) [PMID 16212417]; ACTG1 (BioGRID/HPRD) [PMID 9535896, 16212417]; ACTG2 (HPRD) [PMID 16212417]; ACTN1 (IntAct/BioGRID/HPRD) [PMID 9152027, 9535896, 35831314]; ACTN4 (IntAct/BioGRID/HPRD) [PMID 16212417]; ACTR3 (HPRD) [PMID 11882288]; ADAM17 (BioGRID) [PMID 25468996]; ADAM2 (BIND) [PMID 12707304]; ADAM9 (BioGRID) [PMID 16336960]; ADCY9 (BioGRID) [PMID 25468996]; ADD1 (BioGRID) [PMID 25468996]; ADD3 (BioGRID) [PMID 25468996]; ADGRL2 (BioGRID) [PMID 25468996]; AFDN (BioGRID) [PMID 25468996]; AGFG1 (BioGRID) [PMID 25468996]; AHCY (IntAct) [PMID 28877994]; AHNAK (BioGRID) [PMID 25468996]; AHSA1 (BioGRID) [PMID 25468996].
CDH1 interacts with AJAP1 (BioGRID/HPRD) [PMID 14595118]; AKT1 (IntAct/BioGRID) [PMID 24412244]; ALB (HPRD) [PMID 16212417]; ALDOA (BioGRID) [PMID 25468996]; ANAPC10 (BioGRID) [PMID 35831314]; ANAPC7 (HPRD) [PMID 12956947]; ANK3 (BioGRID) [PMID 25468996]; ANLN (BioGRID) [PMID 25468996, 33961781]; ANP32B (IntAct/BioGRID/HPRD) [PMID 16212417]; ANXA1 (BioGRID) [PMID 25468996]; ANXA2 (BioGRID) [PMID 25468996]; ANXA4 (BioGRID) [PMID 25468996]; AOPEP (IntAct/BioGRID) [PMID 24412244]; AP1M1 (IntAct/BioGRID) [PMID 34591612]; AP2M1 (IntAct/BioGRID) [PMID 24189400]; APC (HPRD) [PMID 17289029]; ARFGAP2 (BioGRID) [PMID 25468996]; ARFIP1 (BioGRID) [PMID 25468996]; ARFIP2 (BioGRID) [PMID 25468996]; ARGLU1 (BioGRID) [PMID 25468996]; ARHGAP1 (BioGRID) [PMID 25468996]; ARHGAP18 (BioGRID) [PMID 25468996]; ARHGAP21 (IntAct/BioGRID) [PMID 25468996, 34591612]; ARHGAP23 (BioGRID) [PMID 25468996]; ARHGAP29 (BioGRID) [PMID 25468996].
CDH1 interacts with ARHGAP32 (BioGRID/HPRD) [PMID 12531901, 25468996]; ARHGAP5 (BioGRID) [PMID 25468996]; ARHGDIB (BioGRID) [PMID 25468996]; ARHGEF12 (BioGRID) [PMID 25468996]; ARHGEF16 (BioGRID) [PMID 25468996]; ARPC2 (BioGRID) [PMID 11882288]; ARPIN (BioGRID) [PMID 25468996]; ARVCF (BioGRID/HPRD) [PMID 11058098, 25468996]; ASAP1 (BioGRID) [PMID 25468996]; ATF2 (BIND) [PMID 15546613]; ATIC (BioGRID) [PMID 25468996]; ATP2B1 (BioGRID) [PMID 25468996]; ATP2B4 (BioGRID) [PMID 25468996]; ATXN2L (BioGRID) [PMID 25468996]; AURKB (BioGRID) [PMID 34509474]; AXIN1 (HPRD) [PMID 17289029]; BAG3 (BioGRID) [PMID 25468996]; BAIAP2 (BioGRID) [PMID 25468996]; BAIAP2L1 (BioGRID) [PMID 25468996]; BCAR1 (BioGRID) [PMID 35831314]; BCL2L2 (BioGRID) [PMID 25468996]; BCL2L2-PABPN1 (BioGRID) [PMID 25468996]; BEX1 (IntAct) [PMID 25640309]; BLID (IntAct) [PMID 25640309]; BMPR2 (BioGRID) [PMID 25468996].
CDH1 interacts with BSG (BioGRID) [PMID 25468996]; BZW1 (BioGRID) [PMID 25468996]; BZW2 (BioGRID) [PMID 25468996]; C11orf65 (IntAct) [PMID 32814053]; C1QBP (IntAct/BioGRID/HPRD) [PMID 16212417]; C1orf116 (BioGRID) [PMID 25468996]; C1orf198 (BioGRID) [PMID 25468996]; C1orf35 (BioGRID) [PMID 25468996]; C6orf132 (BioGRID) [PMID 25468996]; CA9 (BioGRID/HPRD) [PMID 14567991]; CALD1 (BioGRID) [PMID 25468996]; CAMK1D (BioGRID) [PMID 25468996]; CAMTA2 (IntAct) [PMID 32814053]; CANT1 (BioGRID) [PMID 25468996]; CAPG (BioGRID) [PMID 25468996]; CAPS (BioGRID) [PMID 25468996]; CAPZA1 (BioGRID) [PMID 25468996]; CAPZB (BioGRID) [PMID 25468996]; CARMIL1 (BioGRID) [PMID 25468996]; CASKIN2 (BioGRID) [PMID 25468996]; CASP3 (IntAct/BioGRID/HPRD) [PMID 11076937, 25241761]; CASP8 (HPRD) [PMID 12189238]; CAST (BioGRID) [PMID 25468996]; CAV1 (BIND) [PMID 14706341, 19641024]; CBL (BioGRID) [PMID 25468996].
CDH1 interacts with CBLL1 (IntAct/BioGRID/HPRD) [PMID 11836526, 16336960, 18057010, 19711372, 21685945, 22252131 and 4 more]; CC2D1A (BioGRID) [PMID 25468996]; CCDC120 (BioGRID) [PMID 25468996]; CCDC43 (BioGRID) [PMID 25468996]; CCDC85C (BioGRID) [PMID 25468996]; CCL5 (IntAct) [PMID 25640309]; CCNB1 (BioGRID) [PMID 34942119]; CCNB2 (BioGRID) [PMID 25468996]; CCND1 (IntAct/DIP) [PMID 20439707]; CCS (BioGRID) [PMID 25468996]; CCSER2 (BioGRID) [PMID 25468996]; CCT6A (IntAct) [PMID 16212417]; CCT8 (BioGRID) [PMID 25468996]; CD2AP (BioGRID) [PMID 25468996]; CD99 (BioGRID) [PMID 25468996]; CDC27 (IntAct/BioGRID) [PMID 20686030, 20802534, 20951947, 22539978]; CDC42 (BioGRID) [PMID 18057010]; CDC42EP1 (BioGRID) [PMID 25468996]; CDC42EP4 (BioGRID) [PMID 25468996]; CDCA3 (BioGRID) [PMID 25468996]; CDCA8 (BioGRID) [PMID 32934012]; CDH3 (BioGRID) [PMID 10910767]; CDH8 (BioGRID) [PMID 33961781]; CDHR4 (BioGRID) [PMID 33961781]; CDK4 (BioGRID) [PMID 35525274].
CDH1 interacts with CDK5R1 (BioGRID) [PMID 16029324]; CDK6 (BioGRID) [PMID 35525274]; CDK8 (IntAct/BioGRID) [PMID 24412244]; CDKL5 (BioGRID) [PMID 25468996]; CEMIP2 (BioGRID) [PMID 25468996]; CFTR (IntAct/BioGRID) [PMID 17110338, 26618866]; CGN (BioGRID) [PMID 25468996]; CHEK1 (BioGRID) [PMID 34509474]; CHMP2B (BioGRID) [PMID 25468996]; CHMP4B (BioGRID) [PMID 25468996]; CHMP5 (BioGRID) [PMID 25468996]; CIAPIN1 (BioGRID) [PMID 25468996]; CIP2A (BioGRID) [PMID 25468996]; CKAP5 (BioGRID) [PMID 25468996]; CLCN7 (IntAct/BioGRID) [PMID 34591612]; CLEC4A (BioGRID) [PMID 33961781]; CLIC1 (BioGRID) [PMID 25468996]; CLINT1 (BioGRID) [PMID 25468996]; CLMN (BioGRID) [PMID 25468996]; CNN2 (BioGRID) [PMID 25468996]; CNN3 (BioGRID) [PMID 25468996]; COBLL1 (BioGRID) [PMID 25468996]; COL17A1 (BioGRID) [PMID 25468996]; COPG2 (BioGRID) [PMID 25468996]; CORO1B (BioGRID) [PMID 25468996].
CDH1 interacts with CREBBP (BioGRID) [PMID 16319895, 19114997]; CRELD2 (IntAct) [PMID 32814053]; CRK (BioGRID) [PMID 25468996]; CRKL (BioGRID) [PMID 25468996]; CRYAB (IntAct/BioGRID) [PMID 22158051]; CRYBG1 (BioGRID) [PMID 25468996]; CSE1L (BioGRID/HPRD) [PMID 12061792, 20734115]; CSNK1A1 (BioGRID) [PMID 25468996, 27684187]; CSNK1D (BioGRID) [PMID 25468996]; CSNK2A1 (HPRD) [PMID 10671552]; CTNNA1 (IntAct/DIP/BioGRID/HPRD) [PMID 7542250, 7954478, 8227214, 9233779, 10381631, 11080149 and 9 more]; CTNNA2 (IntAct/BioGRID) [PMID 25468996, 34591612]; CTNNA3 (IntAct/BioGRID) [PMID 28514442, 33961781]; CTNNB1 (BIND/IntAct/DIP/BioGRID/HPRD) [PMID 7542250, 7876318, 7954478, 8227214, 9214391, 9233779 and 61 more]; CTNND1 (BIND/IntAct/BioGRID/HPRD) [PMID 7542250, 7651399, 7876318, 9535896, 10409703, 12427869 and 17 more]; CTNND2 (HPRD) [PMID 9971746]; CTSB (BioGRID) [PMID 25468996]; CTTN (IntAct/BioGRID) [PMID 25468996, 28877994]; CXADR (BioGRID) [PMID 25468996]; CYP17A1 (IntAct) [PMID 25640309]; DAAM1 (BioGRID) [PMID 25468996]; DAB2IP (BioGRID) [PMID 25468996]; DAG1 (BioGRID) [PMID 25468996]; DBN1 (BioGRID) [PMID 25468996]; DBNL (BioGRID) [PMID 25468996].
CDH1 interacts with DCAF4 (BioGRID) [PMID 30945288]; DDR1 (BioGRID) [PMID 20432435]; DDR2 (BioGRID) [PMID 20432435]; DDX39B (BioGRID) [PMID 25468996, 27684187]; DDX3X (BioGRID) [PMID 25468996]; DDX6 (BioGRID) [PMID 25468996]; DENND4C (BioGRID) [PMID 25468996]; DHX29 (BioGRID) [PMID 25468996]; DIAPH1 (BioGRID) [PMID 35831314]; DIAPH3 (BioGRID) [PMID 25468996]; DKK3 (IntAct) [PMID 25640309]; DLG1 (BioGRID) [PMID 25468996]; DLG5 (BioGRID) [PMID 25468996]; DNAJB1 (BioGRID) [PMID 25468996]; DNASE1L1 (IntAct) [PMID 32814053]; DOCK9 (BioGRID) [PMID 25468996]; DSC3 (BioGRID) [PMID 25468996]; DSG2 (BioGRID) [PMID 25468996]; DST (BioGRID) [PMID 25468996]; DUS4L (BioGRID) [PMID 33961781]; DVL3 (BioGRID) [PMID 25468996]; E2F1 (BioGRID) [PMID 20948288]; E2F4 (BIND) [PMID 11799067, 15525513, 15782160]; EBNA1BP2 (BioGRID) [PMID 25468996]; ECT2 (IntAct/DIP/BioGRID) [PMID 21886810, 22750944].
CDH1 interacts with EEF1A1 (BioGRID) [PMID 25468996]; EEF1D (BioGRID) [PMID 25468996]; EEF1G (BioGRID) [PMID 25468996]; EEF2 (BioGRID) [PMID 25468996]; EFHD2 (BioGRID) [PMID 25468996]; EFR3A (BioGRID) [PMID 25468996]; EGFR (BIND/IntAct/BioGRID/HPRD) [PMID 10969083, 14681060, 24189400, 24658140, 25241761, 25402006 and 2 more]; EHBP1 (BioGRID) [PMID 25468996]; EHBP1L1 (BioGRID) [PMID 25468996]; EHD1 (BioGRID) [PMID 25468996]; EHD4 (BioGRID) [PMID 25468996]; EIF2A (BioGRID) [PMID 25468996]; EIF2S3 (BioGRID) [PMID 25468996]; EIF3E (BioGRID) [PMID 25468996]; EIF4B (BioGRID) [PMID 25468996]; EIF4G1 (BioGRID) [PMID 25468996]; EIF4G2 (BioGRID) [PMID 25468996]; EIF4H (BioGRID) [PMID 25468996]; EIF5 (BioGRID) [PMID 25468996]; EIF5A (BioGRID) [PMID 25468996]; ELFN2 (BioGRID) [PMID 25468996]; ELMOD3 (BioGRID) [PMID 25468996]; ELP4 (BioGRID) [PMID 25468996]; EMD (BioGRID) [PMID 25468996]; ENO1 (BioGRID) [PMID 25468996].
CDH1 interacts with EP300 (BioGRID) [PMID 16319895]; EPB41 (BioGRID) [PMID 25468996]; EPB41L1 (BioGRID) [PMID 25468996]; EPB41L3 (BioGRID) [PMID 25468996]; EPB41L4B (BioGRID) [PMID 25468996]; EPCAM (IntAct) [PMID 32814053]; EPHA2 (BioGRID) [PMID 25468996]; EPN2 (BioGRID) [PMID 25468996]; EPN3 (BioGRID) [PMID 25468996]; EPS15 (BioGRID) [PMID 25468996]; EPS15L1 (BioGRID) [PMID 25468996]; EPS8L1 (BioGRID) [PMID 25468996]; EPS8L2 (BioGRID) [PMID 25468996]; EPSTI1 (IntAct) [PMID 25640309]; ERBB2 (BioGRID) [PMID 25468996]; ERBB3 (BioGRID) [PMID 25468996]; ERBIN (IntAct/BioGRID/HPRD) [PMID 11821434, 25468996, 34591612]; ERC1 (BioGRID) [PMID 25468996]; ESR1 (BIND) [PMID 15345050]; ESR2 (BioGRID) [PMID 29509190]; ESYT1 (BioGRID) [PMID 25468996]; ESYT2 (BioGRID) [PMID 25468996]; EVPL (BioGRID) [PMID 25468996]; EXOC3 (BioGRID) [PMID 25468996]; EZR (BioGRID/HPRD) [PMID 10462524, 25468996].
CDH1 interacts with F11R (BioGRID) [PMID 25468996]; FAM110A (BioGRID) [PMID 25468996]; FAM110C (BioGRID) [PMID 25468996]; FAM131B (BioGRID) [PMID 25468996]; FAM171B (BioGRID) [PMID 25468996]; FAM83B (BioGRID) [PMID 25468996]; FAM83H (BioGRID) [PMID 25468996]; FAM91A1 (BioGRID) [PMID 25468996]; FARP2 (BioGRID) [PMID 35525274]; FASN (BioGRID) [PMID 25468996]; FER (BioGRID) [PMID 12640114]; FERMT1 (BioGRID) [PMID 25468996]; FGFR1 (IntAct/BioGRID) [PMID 11401320, 25241761, 27371729]; FLNA (BioGRID) [PMID 25468996]; FLNB (BioGRID) [PMID 25468996]; FLOT1 (BioGRID) [PMID 25468996]; FLRT1 (BioGRID) [PMID 33961781]; FMN1 (BioGRID) [PMID 25468996]; FMNL2 (BioGRID) [PMID 25468996]; FNBP1L (BioGRID) [PMID 25468996]; FRMD5 (IntAct) [PMID 22846708]; FRS2 (BioGRID) [PMID 25468996]; FSCN1 (BioGRID) [PMID 25468996]; FTH1 (BioGRID) [PMID 25468996]; FYN (BioGRID) [PMID 12640114].
CDH1 interacts with GAB1 (BioGRID) [PMID 25468996]; GALNT12 (IntAct/BioGRID) [PMID 24412244]; GAPVD1 (BioGRID) [PMID 25468996]; GCN1 (BioGRID) [PMID 25468996]; GGA3 (BioGRID) [PMID 25468996]; GIGYF2 (BioGRID) [PMID 25468996]; GIPC1 (BioGRID) [PMID 25468996]; GLIS2 (HPRD) [PMID 17289029]; GLOD4 (BioGRID) [PMID 25468996]; GM2A (BioGRID) [PMID 25468996]; GMNN (BioGRID) [PMID 23695679]; GNA12 (BioGRID/HPRD) [PMID 11136230]; GNA13 (BioGRID/HPRD) [PMID 11136230]; GOLGA2 (BioGRID) [PMID 25468996]; GOLGA3 (BioGRID) [PMID 25468996]; GOLGA5 (BioGRID) [PMID 25468996]; GOLGA8B (BioGRID) [PMID 25468996]; GOLGB1 (BioGRID) [PMID 25468996]; GORASP2 (BioGRID) [PMID 25468996]; GOT1 (BioGRID) [PMID 33961781]; GPC1 (BioGRID) [PMID 27576135]; GPRC5A (BioGRID) [PMID 25468996]; GPRIN1 (BioGRID) [PMID 25468996]; GSK3B (IntAct/BioGRID/HPRD) [PMID 10671552, 25241761]; GSPT1 (BioGRID) [PMID 25468996].
CDH1 interacts with H1-10 (BioGRID) [PMID 25468996]; H1-4 (BioGRID) [PMID 35831314]; H3-3A (BIND) [PMID 15311210]; H3-3B (BIND) [PMID 15311210]; H3-4 (BIND) [PMID 16025112]; H3C1 (BioGRID) [PMID 25468996, 29466696]; H3C10 (BioGRID) [PMID 25468996, 29466696]; H3C11 (BioGRID) [PMID 25468996, 29466696]; H3C12 (BioGRID) [PMID 25468996, 29466696]; H3C2 (BioGRID) [PMID 25468996, 29466696]; H3C3 (BioGRID) [PMID 25468996, 29466696]; H3C4 (BioGRID) [PMID 25468996, 29466696]; H3C6 (BioGRID) [PMID 25468996, 29466696]; H3C7 (BioGRID) [PMID 25468996, 29466696]; H3C8 (BioGRID) [PMID 25468996, 29466696]; HADHA (IntAct/BioGRID) [PMID 34591612]; HADHB (IntAct/BioGRID) [PMID 34591612]; HCFC1 (BioGRID) [PMID 25468996]; HDAC1 (BioGRID/HPRD) [PMID 15388328]; HDAC2 (IntAct/BioGRID/HPRD) [PMID 15388328, 25241761]; HDLBP (BioGRID) [PMID 25468996]; HECTD1 (BioGRID) [PMID 29511261]; HEMGN (IntAct/BioGRID) [PMID 24412244]; HLA-C (BioGRID) [PMID 25468996]; HNF4A (HPRD) [PMID 17289029].
CDH1 interacts with HNRNPK (BioGRID) [PMID 25468996]; HRAS (IntAct/BioGRID) [PMID 24412244]; HSD17B3 (IntAct/BioGRID) [PMID 24412244]; HSP90AA1 (IntAct/BioGRID/HPRD) [PMID 16212417]; HSP90AB1 (BioGRID) [PMID 25468996]; HSPA1A (IntAct/BioGRID/HPRD) [PMID 16212417, 25468996]; HSPA1B (IntAct/BioGRID/HPRD) [PMID 16212417, 25468996]; HSPA5 (BioGRID/HPRD) [PMID 16212417, 25468996]; HSPA7 (BioGRID) [PMID 25468996]; HSPA8 (BioGRID) [PMID 16212417, 25468996, 27684187]; HSPA9 (BioGRID/HPRD) [PMID 16212417]; HSPD1 (IntAct/BioGRID/HPRD) [PMID 16212417]; HUWE1 (IntAct) [PMID 32814053]; HYCC1 (BioGRID) [PMID 25468996]; HYCC2 (BioGRID) [PMID 25468996]; IDH1 (BioGRID) [PMID 25468996]; IDH2 (BioGRID) [PMID 34271087]; IGBP1 (BioGRID) [PMID 25468996]; IGF2R (BioGRID) [PMID 25468996]; IGHA1 (IntAct) [PMID 16212417]; IL18 (BioGRID) [PMID 35831314]; IL6ST (BioGRID) [PMID 25468996]; ILF2 (BioGRID) [PMID 35831314]; ILK (IntAct/BioGRID) [PMID 25852190]; INAVA (BioGRID) [PMID 25468996].
CDH1 interacts with INPPL1 (BioGRID) [PMID 25468996]; INS (BioGRID) [PMID 32457219]; IQGAP1 (BioGRID/HPRD) [PMID 10608854, 25468996]; IRAK1 (BioGRID) [PMID 25468996]; IRS1 (HPRD) [PMID 11035789]; IST1 (BioGRID) [PMID 25468996]; ISYNA1 (BioGRID) [PMID 25468996]; ITGA6 (BioGRID) [PMID 25468996]; ITGAE (BioGRID/HPRD) [PMID 10790430, 12434297]; ITGB1 (BioGRID) [PMID 25468996]; ITGB7 (HPRD) [PMID 10790430, 10837471]; ITPRID2 (BioGRID) [PMID 25468996]; IVL (BioGRID) [PMID 25468996]; JCAD (BioGRID) [PMID 25468996]; JPT1 (BioGRID) [PMID 25468996]; JPT2 (BioGRID) [PMID 25468996]; JUN (BIND) [PMID 15546613]; JUP (IntAct/BioGRID/HPRD) [PMID 1639850, 7542250, 8074697, 8207061, 9535896, 14517306 and 5 more]; KANK2 (BioGRID) [PMID 25468996]; KCNN4 (BioGRID) [PMID 25468996]; KDF1 (BioGRID) [PMID 25468996]; KEAP1 (BioGRID) [PMID 22302998, 25468996]; KIAA1217 (BioGRID) [PMID 25468996]; KIAA1671 (BioGRID) [PMID 25468996]; KIDINS220 (BioGRID) [PMID 25468996].
CDH1 interacts with KIF5B (BioGRID) [PMID 25468996]; KIFC3 (IntAct) [PMID 19041755]; KLC2 (BioGRID) [PMID 25468996]; KLF4 (BioGRID) [PMID 21177849]; KRAS (BioGRID) [PMID 27684187]; KRT1 (IntAct/BioGRID/HPRD) [PMID 16212417]; KRT18 (BioGRID/HPRD) [PMID 16212417, 25468996]; KRT8 (BioGRID/HPRD) [PMID 16212417]; KRT9 (IntAct/BioGRID/HPRD) [PMID 16212417]; KTN1 (BioGRID) [PMID 25468996]; LAD1 (BioGRID) [PMID 25468996]; LARP1 (BioGRID) [PMID 25468996]; LASP1 (BioGRID) [PMID 25468996]; LBR (BioGRID) [PMID 25468996]; LDHA (BioGRID) [PMID 25468996]; LGALS3BP (BioGRID) [PMID 29207493]; LIMA1 (IntAct/DIP/BioGRID) [PMID 18093941, 25468996]; LIMCH1 (BioGRID) [PMID 25468996]; LIPA (BioGRID) [PMID 35831314]; LLGL1 (BioGRID) [PMID 25468996]; LMNA (IntAct/BioGRID/HPRD) [PMID 16212417]; LMO7 (BioGRID) [PMID 25468996]; LPP (BioGRID) [PMID 25468996]; LRATD2 (BioGRID) [PMID 25468996]; LRPPRC (IntAct/BioGRID) [PMID 34591612].
CDH1 interacts with LRRC57 (BioGRID) [PMID 25468996]; LRRC59 (BioGRID) [PMID 25468996]; LRRC7 (BioGRID) [PMID 25468996]; LRRFIP1 (BioGRID) [PMID 25468996]; LSR (BioGRID) [PMID 25468996]; LUZP1 (BioGRID) [PMID 25468996]; LYPLA2 (BioGRID) [PMID 25468996]; LZTS2 (BioGRID) [PMID 25468996]; MACC1 (BioGRID) [PMID 25468996]; MACF1 (BioGRID) [PMID 25468996]; MACROH2A1 (BioGRID) [PMID 25468996]; MAD2L2 (BioGRID/HPRD) [PMID 11459826, 32811646]; MAGEA2 (IntAct) [PMID 32814053]; MAGEA2B (IntAct) [PMID 32814053]; MAGI1 (BioGRID) [PMID 10772923, 25468996]; MAGI3 (BioGRID) [PMID 25468996]; MAP2K1 (IntAct/BioGRID) [PMID 24412244]; MAP4 (BioGRID) [PMID 25468996]; MAPK3 (BioGRID) [PMID 24412244]; MAPKAPK3 (IntAct) [PMID 24412244]; MAPRE1 (BioGRID) [PMID 25468996]; MARCHF8 (BioGRID) [PMID 33540066]; MARCKS (BioGRID) [PMID 25468996]; MARK2 (BioGRID) [PMID 25468996]; MARK3 (BioGRID) [PMID 25468996].
CDH1 interacts with MARVELD2 (BioGRID) [PMID 25468996]; MAVS (IntAct/BioGRID) [PMID 25468996, 32814053]; MB21D2 (BioGRID) [PMID 25468996]; MDM2 (BioGRID) [PMID 16980628, 25086032, 31337857, 32805084]; MET (BioGRID) [PMID 11254878]; MICALL1 (BioGRID) [PMID 25468996]; MINK1 (BioGRID) [PMID 25468996]; MKI67 (BioGRID) [PMID 34942119]; MPP7 (BioGRID) [PMID 25468996]; MPRIP (BioGRID) [PMID 25468996]; MPZL1 (BioGRID) [PMID 25468996]; MRE11 (BioGRID) [PMID 25468996]; MRTFB (BioGRID) [PMID 25468996]; MSANTD3 (IntAct/BioGRID) [PMID 24412244]; MTA3 (IntAct) [PMID 25640309]; MYH9 (BioGRID) [PMID 25468996]; MYNN (IntAct) [PMID 32814053]; MYO1B (BioGRID) [PMID 25468996]; MYO6 (BioGRID) [PMID 23007415, 25468996]; MYO7A (BioGRID/HPRD) [PMID 11080149]; MYZAP (BioGRID) [PMID 25468996]; N4BP1 (BioGRID) [PMID 25468996]; NANS (IntAct/BioGRID) [PMID 24412244]; NAPA (IntAct) [PMID 28877994]; NAPG (IntAct) [PMID 28877994].
CDH1 interacts with NAT2 (IntAct) [PMID 25640309]; NAV2 (BioGRID) [PMID 25468996]; NCK1 (BioGRID) [PMID 25468996]; NCK2 (BioGRID) [PMID 25468996]; NDRG1 (IntAct/BioGRID/HPRD) [PMID 17220478, 17786215, 25468996]; NDRG2 (BioGRID) [PMID 25468996]; NEBL (BioGRID) [PMID 25468996]; NECTIN1 (BioGRID) [PMID 25468996]; NECTIN2 (BioGRID) [PMID 25468996]; NECTIN4 (BioGRID) [PMID 25468996]; NEDD9 (HPRD) [PMID 15144564]; NEK6 (IntAct) [PMID 32814053]; NF2 (BioGRID) [PMID 25468996]; NFE2L2 (BioGRID) [PMID 22302998]; NFKBIE (BioGRID) [PMID 25468996]; NGDN (BioGRID) [PMID 25468996]; NHERF1 (BioGRID) [PMID 25468996]; NHERF2 (BioGRID) [PMID 25468996]; NHS (BioGRID) [PMID 25468996]; NHSL1 (BioGRID) [PMID 25468996]; NHSL3 (BioGRID) [PMID 25468996]; NIBAN2 (BioGRID) [PMID 25468996]; NIPSNAP1 (IntAct/BioGRID) [PMID 16212417]; NIPSNAP2 (IntAct/BioGRID/HPRD) [PMID 16212417]; NKD2 (BioGRID) [PMID 20177058].
CDH1 interacts with NLRP2 (BioGRID) [PMID 25468996]; NOP56 (BioGRID) [PMID 25468996]; NOTCH1 (BioGRID) [PMID 25468996]; NOTCH2 (BioGRID) [PMID 25468996]; NOTCH3 (BioGRID) [PMID 25468996]; NR2F6 (BioGRID) [PMID 33961781]; NSFL1C (BioGRID) [PMID 25468996]; NSUN2 (BioGRID) [PMID 35831314]; NUDC (BioGRID) [PMID 25468996]; NUDT5 (BioGRID) [PMID 25468996, 35831314]; NUMB (BioGRID) [PMID 25468996]; NUMBL (BioGRID) [PMID 25468996]; NUP214 (BioGRID) [PMID 25468996]; NXPE1 (IntAct) [PMID 32814053]; OCLN (BioGRID) [PMID 25468996]; OLA1 (BioGRID) [PMID 25468996]; PACSIN2 (BioGRID) [PMID 25468996]; PAG1 (BioGRID) [PMID 25468996]; PAH (BioGRID) [PMID 33260674]; PAICS (BioGRID) [PMID 25468996]; PAK2 (BioGRID) [PMID 25468996]; PAK4 (BioGRID) [PMID 25468996]; PAK6 (BioGRID) [PMID 25468996]; PALM2AKAP2 (BioGRID) [PMID 25468996]; PALM3 (BioGRID) [PMID 25468996].
CDH1 interacts with PARD3 (BioGRID) [PMID 25468996]; PARK7 (BioGRID) [PMID 25468996]; PARVA (BioGRID) [PMID 25468996]; PATJ (BioGRID) [PMID 25468996]; PCBP1 (BioGRID) [PMID 25468996]; PCBP2 (BioGRID) [PMID 25468996]; PCDH1 (BioGRID) [PMID 25468996]; PCDHGC3 (IntAct/BioGRID) [PMID 28514442, 33961781]; PCMT1 (BioGRID) [PMID 25468996]; PDAP1 (BioGRID) [PMID 25468996]; PDLIM1 (BioGRID) [PMID 25468996]; PDLIM5 (BioGRID) [PMID 25468996]; PDLIM7 (BioGRID) [PMID 25468996]; PDXDC1 (BioGRID) [PMID 25468996]; PEAK1 (BioGRID) [PMID 25468996]; PFKP (BioGRID) [PMID 25468996]; PFN1 (BioGRID) [PMID 25468996]; PGRMC2 (BioGRID) [PMID 25468996]; PHACTR2 (BioGRID) [PMID 25468996]; PHACTR4 (BioGRID) [PMID 25468996]; PHGDH (IntAct) [PMID 28877994]; PHLDB2 (BioGRID) [PMID 25468996]; PHLPP1 (IntAct) [PMID 21701506]; PI4KA (BioGRID) [PMID 25468996]; PIAS4 (IntAct) [PMID 32814053].
CDH1 interacts with PICALM (BioGRID) [PMID 25468996]; PIP5K1C (BioGRID) [PMID 22375065, 22850631]; PIPOX (HPRD) [PMID 16212417]; PKD1 (BioGRID/HPRD) [PMID 11274246, 21126580]; PKHD1 (BioGRID) [PMID 25468996]; PKM (BioGRID) [PMID 25468996]; PKN2 (BioGRID) [PMID 25468996]; PKP2 (BioGRID) [PMID 25468996]; PKP3 (BioGRID) [PMID 25468996]; PKP4 (IntAct/BioGRID) [PMID 12615965, 25468996, 34591612]; PLCB3 (BioGRID) [PMID 25468996]; PLEC (BioGRID) [PMID 25468996]; PLEKHA1 (BioGRID) [PMID 25468996]; PLEKHA2 (BioGRID) [PMID 25468996]; PLEKHA5 (BioGRID) [PMID 25468996]; PLEKHA6 (BioGRID) [PMID 25468996]; PLEKHA7 (IntAct/BioGRID) [PMID 19041755, 25468996, 28877994, 34591612]; PLEKHO2 (BioGRID) [PMID 25468996]; PLIN3 (BioGRID) [PMID 25468996]; PLSCR1 (BioGRID) [PMID 25468996]; PLSCR3 (BioGRID) [PMID 25468996]; POC1A (IntAct) [PMID 32814053]; POF1B (BioGRID) [PMID 25468996]; POLR2A (BIND) [PMID 15899964]; POLR2E (IntAct/BioGRID/HPRD) [PMID 16212417].
CDH1 interacts with PPFIBP1 (BioGRID) [PMID 25468996]; PPIA (BioGRID) [PMID 16212417]; PPL (BioGRID) [PMID 25468996]; PPME1 (BioGRID) [PMID 25468996]; PPP1CA (IntAct/BioGRID/HPRD) [PMID 17274640, 25468996]; PPP1R13B (BioGRID) [PMID 25468996]; PPP1R13L (BioGRID) [PMID 25468996]; PPP1R18 (BioGRID) [PMID 25468996]; PPP1R37 (BioGRID) [PMID 25468996]; PRAM1 (IntAct) [PMID 32814053]; PRDX1 (BioGRID) [PMID 25468996]; PRDX6 (BioGRID) [PMID 25468996]; PRKACA (IntAct) [PMID 32814053]; PRKD1 (IntAct) [PMID 176807, 15695390]; PRKDC (BioGRID) [PMID 35831314]; PROM2 (BioGRID) [PMID 25468996]; PSAT1 (IntAct) [PMID 32814053]; PSEN1 (IntAct/BioGRID/HPRD) [PMID 10635315, 11953314, 16126725, 19114997, 34591612]; PSMB6 (BioGRID) [PMID 25468996]; PSMC3IP (IntAct) [PMID 25640309]; PTK2 (BioGRID) [PMID 35525274, 35831314]; PTPN1 (BioGRID) [PMID 25468996]; PTPN14 (HPRD) [PMID 12808048]; PTPRD (BioGRID) [PMID 21126580]; PTPRF (HPRD) [PMID 12095414].
CDH1 interacts with PTPRG (BioGRID) [PMID 21126580]; PTPRJ (BioGRID) [PMID 25468996]; PTPRM (DIP/BioGRID/HPRD) [PMID 7642713, 9531566]; PTPRS (BioGRID) [PMID 21126580]; PTTG1 (BioGRID) [PMID 34942119]; PUF60 (BioGRID) [PMID 25468996]; PVR (IntAct) [PMID 17717529]; PXN (BioGRID) [PMID 25468996, 35831314]; RAB10 (BioGRID) [PMID 25468996]; RAB11B (BioGRID) [PMID 25468996]; RAB1A (BioGRID) [PMID 25468996]; RAB8B (BioGRID/HPRD) [PMID 12639940]; RACGAP1 (IntAct/DIP) [PMID 22750944]; RACK1 (IntAct/BioGRID) [PMID 21685945, 25468996]; RAD17 (BioGRID) [PMID 20424596]; RAI14 (BioGRID) [PMID 25468996]; RALBP1 (IntAct) [PMID 28851898]; RALGDS (IntAct) [PMID 23175184]; RAN (BioGRID) [PMID 25468996]; RANBP1 (BioGRID) [PMID 25468996]; RANGAP1 (BioGRID) [PMID 25468996]; RAPH1 (BioGRID) [PMID 25468996]; RARS1 (BioGRID) [PMID 25468996]; RB1CC1 (BioGRID) [PMID 25468996]; RBL2 (BIND) [PMID 15525513].
CDH1 interacts with RDX (BioGRID) [PMID 25468996]; RELL1 (BioGRID) [PMID 25468996]; RHOA (IntAct/BioGRID) [PMID 31980649]; RNF2 (BioGRID) [PMID 24457600]; RNF43 (BioGRID) [PMID 31286874]; ROCK1 (BioGRID) [PMID 35831314]; ROCK2 (BioGRID) [PMID 35831314]; RPL14 (BioGRID) [PMID 25468996]; RPL15 (BioGRID) [PMID 25468996]; RPL23A (BioGRID) [PMID 25468996]; RPL24 (BioGRID) [PMID 25468996]; RPL29 (BioGRID) [PMID 25468996]; RPL34 (BioGRID) [PMID 25468996]; RPL36A (BioGRID) [PMID 25468996]; RPL36AL (BioGRID) [PMID 25468996]; RPL37 (BioGRID) [PMID 25468996]; RPL6 (BioGRID) [PMID 25468996]; RPL7A (BioGRID) [PMID 25468996]; RPN1 (IntAct) [PMID 28877994]; RPRD1B (IntAct) [PMID 28877994]; RPS2 (BioGRID) [PMID 25468996]; RPS26 (BioGRID) [PMID 25468996]; RPSA (IntAct) [PMID 28877994]; RRBP1 (IntAct) [PMID 28877994]; RRM2 (HPRD) [PMID 12655059].
CDH1 interacts with RSL1D1 (BioGRID) [PMID 25468996]; RSPRY1 (IntAct) [PMID 28877994]; RTN4 (BioGRID) [PMID 25468996]; RUVBL1 (BioGRID) [PMID 25468996]; S100A11 (BioGRID) [PMID 25468996]; S100P (BioGRID) [PMID 25468996]; SAFB (IntAct) [PMID 28877994]; SAPCD1 (BioGRID) [PMID 33961781]; SBSN (BioGRID) [PMID 25468996]; SCARB1 (BioGRID) [PMID 25468996]; SCEL (BioGRID) [PMID 25468996]; SCRIB (IntAct/BioGRID) [PMID 21701506, 25468996]; SCYL1 (BioGRID) [PMID 25468996]; SCYL2 (BioGRID) [PMID 25468996]; SDC4 (IntAct) [PMID 28877994]; SDCBP (BioGRID/HPRD) [PMID 11179419, 25468996]; SEC13 (IntAct) [PMID 28877994]; SEC23A (IntAct) [PMID 28877994]; SEC23B (IntAct) [PMID 28877994]; SEC24B (BioGRID) [PMID 25468996]; SEC24C (IntAct) [PMID 28877994]; SEH1L (IntAct) [PMID 28877994]; SEMA7A (IntAct) [PMID 28877994]; SEPHS1 (IntAct) [PMID 28877994]; SEPTIN2 (IntAct/BioGRID) [PMID 25468996, 28877994].
CDH1 interacts with SEPTIN7 (IntAct/BioGRID) [PMID 25468996, 28877994]; SEPTIN9 (BioGRID) [PMID 25468996]; SERBP1 (BioGRID) [PMID 25468996]; SERPINH1 (IntAct) [PMID 28877994, 32814053]; SET (IntAct/BioGRID/HPRD) [PMID 16212417, 28877994]; SETD1A (IntAct) [PMID 28877994]; SF1 (IntAct) [PMID 28877994]; SFN (BioGRID) [PMID 25468996]; SFPQ (IntAct) [PMID 28877994]; SFRP2 (IntAct/BioGRID) [PMID 24412244]; SGCA (BioGRID) [PMID 33961781]; SGF29 (IntAct) [PMID 28877994]; SGPL1 (IntAct/BioGRID) [PMID 34591612]; SGTA (IntAct) [PMID 28877994]; SH3D19 (BioGRID) [PMID 25468996]; SH3GL1 (IntAct/BioGRID) [PMID 25468996, 28877994]; SH3GLB1 (BioGRID) [PMID 25468996]; SH3GLB2 (BioGRID) [PMID 25468996]; SH3KBP1 (IntAct/BioGRID) [PMID 25468996, 28877994]; SH3PXD2B (BioGRID) [PMID 25468996]; SH3RF1 (BioGRID) [PMID 25468996]; SHANK2 (BioGRID) [PMID 25468996]; SHB (BioGRID) [PMID 25468996]; SHKBP1 (IntAct) [PMID 28877994]; SHROOM3 (BioGRID) [PMID 25468996].
CDH1 interacts with SHTN1 (BioGRID) [PMID 25468996]; SIPA1L3 (IntAct/BioGRID) [PMID 25468996, 28877994]; SIRPA (BioGRID) [PMID 25468996]; SIRT6 (BioGRID) [PMID 34244565]; SKP2 (IntAct/BioGRID) [PMID 20717963, 22770219, 26474281]; SLBP (IntAct) [PMID 28877994]; SLC12A2 (BioGRID) [PMID 25468996]; SLC16A3 (BioGRID) [PMID 25468996]; SLC1A5 (BioGRID) [PMID 25468996]; SLC25A11 (IntAct) [PMID 32814053]; SLC27A4 (IntAct/BioGRID) [PMID 34591612]; SLC2A14 (BioGRID) [PMID 25468996]; SLC30A1 (BioGRID) [PMID 25468996]; SLC38A1 (BioGRID) [PMID 25468996]; SLC3A2 (BioGRID) [PMID 25468996]; SLC4A7 (BioGRID) [PMID 25468996]; SLC9A1 (BioGRID) [PMID 25468996]; SLIRP (BioGRID) [PMID 33961781]; SLK (BioGRID) [PMID 25468996]; SMAD3 (BioGRID) [PMID 35831314]; SMAD7 (BioGRID) [PMID 18593713]; SMN1 (IntAct) [PMID 28877994]; SMN2 (IntAct) [PMID 28877994]; SMTN (IntAct) [PMID 28877994]; SNAP23 (BioGRID) [PMID 25468996].
CDH1 interacts with SNAP25 (BioGRID) [PMID 25468996]; SNAP29 (BioGRID) [PMID 25468996]; SND1 (BioGRID) [PMID 25468996]; SNRNP70 (IntAct) [PMID 28877994]; SNW1 (IntAct) [PMID 28877994]; SNX1 (BioGRID) [PMID 25468996]; SNX2 (BioGRID) [PMID 25468996]; SNX5 (BioGRID) [PMID 25468996]; SNX9 (IntAct/BioGRID) [PMID 25468996, 28877994]; SORBS1 (IntAct/BioGRID) [PMID 25468996, 28877994]; SORBS2 (IntAct) [PMID 28877994]; SP1 (BIND) [PMID 3040262]; SPAG1 (BioGRID) [PMID 25468996]; SPECC1 (BioGRID) [PMID 25468996]; SPINT1 (IntAct) [PMID 28877994]; SPRED1 (BioGRID) [PMID 25468996]; SPRR3 (BioGRID) [PMID 25468996]; SPTAN1 (IntAct/BioGRID) [PMID 25468996, 28877994]; SPTBN1 (IntAct/BioGRID) [PMID 25468996, 28877994]; SPTBN2 (BioGRID) [PMID 25468996]; SQSTM1 (IntAct) [PMID 28877994]; SRC (IntAct/BioGRID) [PMID 10744074, 18057010, 21685945, 25468996, 28877994, 31286874]; SRCIN1 (BioGRID) [PMID 25468996]; SRGAP2 (BioGRID) [PMID 25468996]; SRRM2 (IntAct) [PMID 28877994].
CDH1 interacts with SRRT (IntAct) [PMID 28877994]; SSH3 (BioGRID) [PMID 25468996]; SSR1 (IntAct) [PMID 28877994]; ST6GALNAC6 (BioGRID) [PMID 33961781]; STAT1 (BioGRID) [PMID 25468996]; STAT2 (BioGRID) [PMID 25468996]; STAT3 (BioGRID) [PMID 36400381]; STEAP3 (BioGRID) [PMID 25468996]; STIM1 (BioGRID) [PMID 25468996]; STK24 (BioGRID) [PMID 25468996]; STK38 (BioGRID) [PMID 25468996]; STOML2 (IntAct) [PMID 28877994]; STON2 (IntAct) [PMID 28877994]; STX17 (IntAct/BioGRID) [PMID 24412244]; STX4 (BioGRID) [PMID 25468996]; STX5 (BioGRID) [PMID 25468996]; STXBP6 (BioGRID) [PMID 25468996]; SVIL (BioGRID) [PMID 25468996]; SWAP70 (BioGRID) [PMID 25468996]; SYAP1 (BioGRID) [PMID 25468996]; SYNJ1 (BioGRID) [PMID 25468996]; SYNJ2 (BioGRID) [PMID 25468996]; SYT7 (BioGRID) [PMID 25468996]; TAF1 (BIND) [PMID 15899964, 15988478]; TAGLN2 (BioGRID) [PMID 25468996].
CDH1 interacts with TANC1 (BioGRID) [PMID 25468996]; TAX1BP3 (BioGRID) [PMID 33961781]; TBC1D10A (BioGRID) [PMID 25468996]; TBC1D10B (BioGRID) [PMID 25468996]; TBC1D22B (BioGRID) [PMID 25468996]; TDO2 (IntAct) [PMID 32814053]; TENM3 (BioGRID) [PMID 25468996]; TES (BioGRID) [PMID 25468996]; TFAP2A (BIND) [PMID 3040262]; TFG (HPRD) [PMID 16212417]; TGFB1 (BioGRID) [PMID 27684187]; TGFBR2 (IntAct) [PMID 32814053]; TGM2 (IntAct/BioGRID/HPRD) [PMID 16212417]; THAP7 (IntAct) [PMID 32814053]; THRSP (IntAct) [PMID 25640309]; TJP1 (BioGRID/HPRD) [PMID 9214391, 25468996]; TJP2 (BioGRID) [PMID 25468996]; TK1 (IntAct/BioGRID) [PMID 34591612]; TLN1 (BioGRID) [PMID 25468996, 35831314]; TMEM199 (BioGRID) [PMID 25468996]; TMEM51 (BioGRID) [PMID 25468996]; TMEM87A (BioGRID) [PMID 25468996]; TMOD1 (IntAct/BioGRID) [PMID 24412244]; TMOD3 (BioGRID) [PMID 25468996]; TMPO (BioGRID) [PMID 25468996].
CDH1 interacts with TMTC2 (IntAct/BioGRID) [PMID 34591612]; TNKS1BP1 (BioGRID) [PMID 25468996]; TNS3 (IntAct) [PMID 19732724]; TOP2A (BioGRID) [PMID 35271311]; TOR4A (IntAct/BioGRID) [PMID 34591612]; TP53BP2 (IntAct/DIP/BioGRID) [PMID 25344754, 25468996]; TPD52 (BioGRID) [PMID 25468996]; TPD52L2 (BioGRID) [PMID 25468996]; TPX2 (IntAct) [PMID 32814053]; TRIM25 (BioGRID) [PMID 25468996]; TRIM29 (BioGRID) [PMID 25468996]; TRIP11 (BioGRID) [PMID 25468996]; TRIP6 (BioGRID) [PMID 25468996]; TTC7A (BioGRID) [PMID 25468996]; TTK (BioGRID) [PMID 25468996]; TTN (BioGRID) [PMID 25468996]; TUBB (BioGRID) [PMID 25468996]; TUBB4B (BioGRID) [PMID 25468996]; TWF1 (BioGRID) [PMID 25468996]; TWF2 (BioGRID) [PMID 25468996]; TXNDC9 (BioGRID) [PMID 25468996]; UACA (BioGRID) [PMID 25468996]; UBAP2 (BioGRID) [PMID 25468996]; UBC (BioGRID) [PMID 25468996]; UBE2C (BioGRID) [PMID 34942119].
CDH1 interacts with UBFD1 (BioGRID) [PMID 25468996]; UCA1 (BioGRID) [PMID 32805084]; UCHL3 (BioGRID) [PMID 24798214]; UHRF1 (BioGRID) [PMID 29466696]; UNC45A (BioGRID) [PMID 25468996, 35831314]; UPF1 (BioGRID) [PMID 35831314]; USO1 (BioGRID) [PMID 25468996]; USP15 (BioGRID) [PMID 25468996]; USP43 (BioGRID) [PMID 25468996]; USP6NL (BioGRID) [PMID 25468996]; USP8 (BioGRID) [PMID 25468996]; USP9X (BioGRID) [PMID 14742711]; UTRN (BioGRID) [PMID 25468996]; VAMP3 (BioGRID) [PMID 25468996]; VAPA (BioGRID) [PMID 25468996]; VAPB (BioGRID) [PMID 25468996]; VASN (BioGRID) [PMID 25468996]; VASP (BioGRID) [PMID 25468996]; VCL (BioGRID/HPRD) [PMID 9405455, 9535896, 25468996, 35831314]; VCPIP1 (BioGRID) [PMID 25468996]; VEZT (BioGRID/HPRD) [PMID 11080149]; VSIG10L (BioGRID) [PMID 25468996]; WASF2 (BioGRID) [PMID 25468996]; WIPF2 (BioGRID) [PMID 25468996]; WWOX (BioGRID) [PMID 25468996].
CDH1 interacts with XRCC5 (IntAct/BioGRID/HPRD) [PMID 16212417]; XRN1 (BioGRID) [PMID 25468996]; YAP1 (IntAct/BioGRID) [PMID 21376238, 25468996]; YBX1 (BIND) [PMID 15750632]; YES1 (BioGRID) [PMID 12640114]; YKT6 (BioGRID) [PMID 25468996]; YWHAB (BioGRID) [PMID 25468996]; YWHAE (BioGRID) [PMID 25468996]; YWHAZ (BioGRID) [PMID 25468996]; ZC2HC1A (BioGRID) [PMID 35831314]; ZC3H15 (BioGRID) [PMID 25468996]; ZC3HAV1 (BioGRID) [PMID 25468996]; ZDHHC5 (BioGRID) [PMID 25468996]; ZEB1 (BIND) [PMID 15674322]; ZFYVE16 (BioGRID) [PMID 25468996]; ZG16B (BioGRID) [PMID 25468996]; ZHX1-C8orf76 (IntAct) [PMID 32814053]; ZNF185 (BioGRID) [PMID 25468996]; ZNF510 (IntAct/BioGRID) [PMID 24412244]; ZYX (BioGRID) [PMID 25468996].
CDH1 is in a complex with ACTN1 (CORUM) [PMID 11113628]; ANAPC10 (CORUM) [PMID 15144564]; BCAR1 (CORUM) [PMID 11113628]; CKS1B (CORUM) [PMID 15014502]; CTNNB1 (CORUM) [PMID 11113628, 14718571, 16038619, 16184169, 26701804]; FLOT2 (CORUM) [PMID 16038619]; ITGAE (CORUM) [PMID 10837471]; ITGB7 (CORUM) [PMID 10837471]; JUP (CORUM) [PMID 11113628]; NEDD9 (CORUM) [PMID 15144564]; PDLIM1 (CORUM) [PMID 26701804]; PKD1 (CORUM) [PMID 11113628, 14718571, 16038619]; PTK2 (CORUM) [PMID 11113628]; PXN (CORUM) [PMID 11113628]; SKP2 (CORUM) [PMID 15014502]; SMAD3 (CORUM) [PMID 15144564]; SRC (CORUM) [PMID 11113628]; TLN1 (CORUM) [PMID 11113628]; VCL (CORUM) [PMID 11113628].